microRNA set: protein hexamerization (GO:0034214)
Species: Mus musculus
Database: miEAA, GO Annotations indirect mature

microRNAs (16):
mmu-miR-1958, mmu-miR-344g-5p, mmu-miR-205-5p, mmu-miR-380-5p, mmu-miR-3066-5p, mmu-miR-466l-3p, mmu-miR-30e-5p, mmu-miR-26a-5p, mmu-miR-541-5p, mmu-miR-5110, mmu-miR-712-5p, mmu-miR-484, mmu-miR-511-5p, mmu-miR-17-5p, mmu-miR-335-3p, mmu-miR-340-5p
